Organism: Mus musculus
Source: miEAA, miRWalk GO mature

microRNAs (13):
- mmu-miR-103-3p
- mmu-miR-136-5p
- mmu-miR-149-5p
- mmu-miR-17-5p
- mmu-miR-190a-5p
- mmu-miR-19b-3p
- mmu-miR-26a-5p
- mmu-miR-301b-3p
- mmu-miR-340-5p
- mmu-miR-541-5p
- mmu-miR-758-3p
- mmu-miR-7b-5p
- mmu-miR-9-5p

microRNA set: GO0015030 cajal body
